# Colobomatous optic disc-macular atrophy-chorioretinopathy syndrome

Organism: Homo sapiens
Source: Orphanet rare diseases and associated genes

A rare genetic eye disease characterized by optic disc anomalies (bilateral colobomatous optic discs, retinal vessels arising from the peripheral optic disc) and macular atrophy. Peripapillary chorioretinal atrophy and chorioretinal and iris coloboma have also been described. Patients present with horizontal nystagmus and poor visual acuity.

Associated genes (1):
- SIX6 (SIX homeobox 6): disease-causing germline mutation(s), PMID:24702266 PMID:23167593

Identifier: ORPHA:435930
Parent terms: is a Rare disorder with optic disc malformation
